synapse assembly (GO:0007416)
Caenorhabditis elegans, WormEnrichr library GO Biological Process 2018

Set type: genes annotated to a Gene Ontology biological process

Genes (9):
ldb-1, lnp-1, nab-1, ptp-3, sad-1, sam-10, syg-1, syg-2, unc-4
